Phyllops falcatus: curated Gene Ontology annotations
Source: UniProt-GOA
Evidence codes: ISS sequence or structural similarity

mitochondrial inner membrane (cellular component, GO:0005743)
- MT-CYB (Cytochrome b): located in, ISS
